cytoplasmic side of late endosome membrane
Danio rerio, Gene Ontology annotations

The leaflet of the late endosome membrane that faces the cytoplasm, including any protein embedded in, attached to, or peripherally associated with it.

Identifier: GO:0098560
Synonyms: external leaflet of late endosome membrane; external side of late endosome membrane
Parent terms: is a cytoplasmic side of endosome membrane; part of late endosome membrane
Aspect: cellular component
Evidence codes: IBA biological aspect of ancestor; ISS sequence or structural similarity

Genes annotated directly (1):
- litaf (lipopolysaccharide induced TNF factor): is active in, IBA | located in, ISS

Genes annotated directly: is active in, IBA (4):
litafd, si:ch211-202h22.8, si:ch211-202h22.9, si:dkeyp-75b4.8
